Organism: Macaca mulatta
Source: Gene Ontology annotations
Aspect: biological process
Evidence codes: IBA biological aspect of ancestor; IEA electronic annotation

Genes annotated directly (4):
- BAP1 (BRCA1 associated deubiquitinase 1): involved in, IEA
- UBAP2L (ubiquitin associated protein 2 like): involved in, IBA
- ZNHIT1 (zinc finger HIT-type containing 1): involved in, IEA
- CCN3 (cellular communication network factor 3): involved in, IEA

GO term: hematopoietic stem cell homeostasis
Any biological process involved in the maintenance of the steady-state number of hematopoietic stem cells within a population of cells.
Identifier: GO:0061484
Parent terms: is a homeostasis of number of cells
